# HOMOCHLORCYCLIZINE

Organism: Homo sapiens
Source: Probes & Drugs

Targets (21):
- ADRA1A (adrenoceptor alpha 1A): cellular pActivity 5.54
- ADRA2A (adrenoceptor alpha 2A): biochemical pActivity 5.87
- ALDH1A1 (aldehyde dehydrogenase 1 family member A1): biochemical pActivity 6.1
- AMPC: biochemical pActivity 4.85
- CHRM1 (cholinergic receptor muscarinic 1): cellular pActivity 6.92
- CHRM2 (cholinergic receptor muscarinic 2): biochemical pActivity 6.83
- DRD1 (dopamine receptor D1): biochemical pActivity 5.62
- DRD3 (dopamine receptor D3): biochemical pActivity 7.14
- HTR1A (5-hydroxytryptamine receptor 1A): biochemical pActivity 4.86
- KCNH2 (potassium voltage-gated channel subfamily H member 2): biochemical pActivity 6.09
- KDM4E (lysine demethylase 4E): biochemical pActivity 4.85
- KMT2A (lysine methyltransferase 2A): biochemical pActivity 4.8
- LMNA (lamin A/C): biochemical pActivity 7.35
- MEN1 (menin 1): biochemical pActivity 4.8
- OPRM1 (opioid receptor mu 1): biochemical pActivity 5.13
- RORC (RAR related orphan receptor C): biochemical pActivity 5.0
- SLC6A2 (solute carrier family 6 member 2): biochemical pActivity 4.89
- SLC6A3 (solute carrier family 6 member 3): biochemical pActivity 6.64
- SLC6A4 (solute carrier family 6 member 4): biochemical pActivity 5.53
- TBXA2R (thromboxane A2 receptor): cellular pActivity 4.93
- TIMM10 (translocase of inner mitochondrial membrane 10): biochemical pActivity 4.51
